Organism: Homo sapiens
Source: Harmonizome dataset CTD Gene-Chemical Interactions
Set type: chemical
Association: gene-chemical associations by manual literature curation
Measurement: association by literature curation

Genes (8):
KCNH2 LHB CYP1A1 CES1 PRL FSHB SLC22A2 TNNI3

Gene list: Perphenazine
A member of the class of phenothiazines that is phenothiazine having a chloro substituent at the 2-position and a 3-[4-(2-hydroxyethyl)piperazin-1-yl]propyl group at the N-10 position. (Chemical Entities of Biological Interest Ontology, CHEBI_8028)
Link: http://ctdbase.org/detail.go?type=chem&acc=D010546
